# MRPL3

Organism: Homo sapiens
Source: miEAA, NPInter mature

microRNAs (52):
- hsa-miR-374c-5p
- hsa-miR-576-3p
- hsa-miR-491-3p
- hsa-miR-195-3p
- hsa-miR-1305
- hsa-miR-134-5p
- hsa-miR-296-3p
- hsa-miR-490-3p
- hsa-miR-184
- hsa-miR-938
- hsa-miR-1275
- hsa-miR-433-3p
- hsa-miR-3065-3p
- hsa-miR-3164
- hsa-miR-18a-3p
- hsa-miR-495-3p
- hsa-miR-4263
- hsa-miR-365a-3p
- hsa-miR-425-5p
- hsa-miR-582-3p
- hsa-miR-382-5p
- hsa-miR-424-5p
- hsa-miR-29b-2-5p
- hsa-miR-569
- hsa-miR-16-2-3p
- hsa-miR-503-3p
- hsa-miR-7-1-3p
- hsa-miR-4282
- hsa-miR-300
- hsa-miR-3161
- hsa-miR-421
- hsa-miR-299-3p
- hsa-miR-103a-2-5p
- hsa-miR-655-3p
- hsa-miR-758-3p
- hsa-miR-542-3p
- hsa-miR-376c-3p
- hsa-miR-218-1-3p
- hsa-miR-29a-5p
- hsa-miR-637
- hsa-miR-1197
- hsa-miR-376a-3p
- hsa-miR-1298-5p
- hsa-miR-4311
- hsa-miR-3118
- hsa-miR-15b-5p
- hsa-miR-16-1-3p
- hsa-miR-7-2-3p
- hsa-miR-381-3p
- hsa-miR-623
- hsa-miR-376b-3p
- hsa-miR-497-3p
